primary ovarian insufficiency 13
Homo sapiens, Alliance of Genome Resources disease annotations

A primary ovarian insufficiency that has material basis in homozygous mutation in the MSH5 gene on chromosome 6p21.

Identifier: DOID:0080870
Synonyms: POF13; premature ovarian failure 13
Parent terms: is a autosomal recessive disease; is a primary ovarian insufficiency
Evidence codes: IAGP association of genotype and phenotype; IEA electronic annotation

Associated genes (1):
- MSH5 (mutS homolog 5): implicated via orthology, IEA based on Msh5 (Mmu) | implicated, IAGP
